# MP:0008174 decreased follicular B cell number

Organism: Mus musculus
Source: Enrichr library MGI Mammalian Phenotype 2017
Set type: genes associated with a phenotype

Genes (42):
Aire, Arhgef1, Atp11c, Bcl10, Bcl3, Birc3, Blnk, Bmal1, Btk, C9ORF142, Cd5, Cd72, CMAHP, Cr2, Dock10, Fli1, Ighm, Irf8, Kdelr1, Klhl6, Lyn, Mtor, Nfkb2, Nfkbia, Plcg2,
Ptpn2, Ptpn22, Ptprc, Rras2, Sfn, Siae, Siglec1, Slc25a28, Snx31, Spns2, Sppl2a, Tchp, Tle4, Tlr7, Tlr8, Tnfsf13b, Zbtb1
